Organism: Danio rerio
Source: Alliance of Genome Resources curated wild-type expression
Aspect: zebrafish anatomy

Genes expressed here (36):
- acana (aggrecan a): (Larval:Protruding-mouth, RNA in situ) PMID:26404503; (Larval:Day 4, RNA in situ) PMID:26404503
- atoh8 (atonal bHLH transcription factor 8): (Larval:Protruding-mouth, RNA in situ) PMID:40152384
- casr (calcium sensing receptor): (Juvenile:Days 30-44, immunohistochemistry) PMID:23911792; (Juvenile:Days 30-44, RNA in situ) PMID:23911792
- chpf2 (chondroitin polymerizing factor 2): (Larval:Protruding-mouth, RNA in situ) PMID:23703795; (Pharyngula:Prim-25, RNA in situ) PMID:23703795; 1 more
- chpfa (chondroitin polymerizing factor a): (Larval:Protruding-mouth, RNA in situ) PMID:23703795; (Hatching:Long-pec, RNA in situ) PMID:23703795
- chsy3 (chondroitin sulfate synthase 3): (Larval:Protruding-mouth, RNA in situ) PMID:23703795; (Hatching:Long-pec, RNA in situ) PMID:23703795
- col11a1a (collagen, type XI, alpha 1a): (Hatching:Long-pec, RNA in situ) PMID:20102740
- col11a2 (collagen, type XI, alpha 2): (Hatching:Long-pec, RNA in situ) PMID:20102740
- col1a1a (collagen, type I, alpha 1a): (Hatching:Long-pec, RNA in situ) PMID:20102740
- col27a1a (collagen, type XXVII, alpha 1a): (Larval:Protruding-mouth, RNA in situ) PMID:20041163; (Hatching:Long-pec, RNA in situ) PMID:20041163; 1 more
- col27a1b (collagen, type XXVII, alpha 1b): (Larval:Protruding-mouth, RNA in situ) PMID:20041163; (Larval:Day 5, RNA in situ) PMID:20041163; 1 more
- col2a1a (collagen, type II, alpha 1a): (Larval:Protruding-mouth, RNA in situ) PMID:22052544; (Larval:Protruding-mouth, RNA in situ) PMID:27489962; 10 more
- col5a1 (collagen type V alpha 1 chain): (Hatching:Long-pec, RNA in situ) PMID:20102740
- col6a2 (collagen, type VI, alpha 2): (Larval:Protruding-mouth, RNA in situ) PMID:31882701; (Hatching:Long-pec, RNA in situ) PMID:31882701
- col6a3 (collagen, type VI, alpha 3): (Hatching:Long-pec, RNA in situ) PMID:31882701; (Larval:Protruding-mouth, RNA in situ) PMID:31882701
- csgalnact1a (chondroitin sulfate N-acetylgalactosaminyltransferase 1a): (Larval:Protruding-mouth, RNA in situ) PMID:23703795
- dact1 (dishevelled binding antagonist of beta catenin 1): (Hatching:Long-pec, RNA in situ) PMID:39570288
- dact2 (dishevelled binding antagonist of beta catenin 2): (Hatching:Long-pec, RNA in situ) PMID:39570288
- dact3a (dishevelled binding antagonist of beta catenin 3a): (Hatching:Long-pec, RNA in situ) PMID:25266145
- dcn (decorin): (Larval:Protruding-mouth, RNA in situ) PMID:26404503; (Larval:Day 4, RNA in situ) PMID:26404503
- disc1 (DISC1 scaffold protein): (Larval:Protruding-mouth, RNA in situ) PMID:19570850
- dlx2a (distal-less homeobox 2a): (Pharyngula:Prim-15, RNA in situ) PMID:17616924; (Hatching:Long-pec, RNA in situ) PMID:17616924
- elf3 (E74 like ETS transcription factor 3): (Larval:Day 4, RNA in situ) PMID:36383615
- fbln2 (fibulin 2): (Larval:Day 4, RNA in situ) PMID:38970771; (Larval:Day 5, RNA in situ) PMID:38970771
- ltbp1 (latent transforming growth factor beta binding protein 1): (Larval:Protruding-mouth, RNA in situ) PMID:35320333
- mir140 (microRNA 140): (Hatching:Long-pec, RNA in situ) PMID:22052544; (Hatching:Long-pec, RNA in situ) PMID:18264099; 1 more
- omd (osteomodulin): (Larval:Day 5, RNA in situ) PMID:37730805; (Hatching:Long-pec, RNA in situ) PMID:37730805; 1 more
- pthlha (parathyroid hormone-like hormone a): (Larval:Day 4, RNA in situ) PMID:22761277
- pthlhb (parathyroid hormone-like hormone b): (Larval:Day 4, RNA in situ) PMID:22761277
- satb2 (SATB homeobox 2): (Hatching:Pec-fin, RNA in situ) PMID:21089028; (Pharyngula:Prim-25, RNA in situ) PMID:21089028
- sox9a (SRY-box transcription factor 9a): (Larval:Day 6, RNA in situ) PMID:17948314; (Hatching:Long-pec, RNA in situ) PMID:26404503; 3 more
- sox9b (SRY-box transcription factor 9b): (Hatching:Long-pec, RNA in situ) PMID:36383615
- thbs4b (thrombospondin 4b): (Larval:Protruding-mouth, immunohistochemistry) PMID:35325113
- tln1 (talin 1): (Hatching:Long-pec, RNA in situ) PMID:29707441
- tmem38b (transmembrane protein 38B): (Hatching:Long-pec, RNA in situ) PMID:36755921; (Larval:Protruding-mouth, RNA in situ) PMID:36755921
- ucmab: (Larval:Day 4, RNA in situ) PMID:21839171; (Larval:Protruding-mouth, RNA in situ) PMID:21839171

Further genes annotated to more specific terms (169):
sec13 smc3 ucmaa gdf5 sgms2a sgms2b htt esrp2 msmo1 rad21a emilin1b cacnb4b lgr6 rspo2 pkd2l1 gata3 pcna epyc ccn1 slc5a8l ptch1 plce1 col11a1b dlx4b sec23a
polr1c mir27a foxc1b fgfr3 neurod1 lgr4 chst14 gsc spp1 zfhx4 cyp26b1 sox10 sparc zfhx3b pkd2 fam20b smc1al adam12b matn1 wnt9a tgds adamts15a axin2 dlx6a gli3
nectin1a ptgdsb.1 ptch2 ccn2b hspa12b pappaa gpc4 dlx5a esrp1 ponzr1 wwtr1 pkd1l2a eif3ea mb slc5a12 col10a1a mt2 wls adarb1a nectin1b dlx1a dchs2 myo1cb fjx1 bmper
tnmd fat3a pwp2h dre-mir-183 tnfrsf1b matn4 etv5b pitx2 nr5a2 shox cnmd ccnd1 dym mkxa foxe1 chst11 hdac4 dlx4a hspa8 gdf6a sec24d myl2a ihha st3gal4 dselb
chst12a enpp2 tgfb3 runx2b ids nfybb fgfr2 sp7 churc1 jun col1a2 nos2b mgp bglap grip2b cog4 pitx3 mir214a xylt1 runx2a col2a1b ctsk irf6 col22a1 sesn1
ddr2b ccn2a prg4b ihhb bhlhe41 rspo3 clcn7 loxl3b nkx3-2 wnt5b dnmt3ab cyp26a1 gna13b nog3 vdra barx1 brpf1 six1b ikzf5 mustn1b col9a2 wwp2 sost pkd1l2b creb3l2
ddr2a hspb1 gnav1 fli1 uxs1 cacna1c frk csgalnact2 ctnnd1 dlx2b chst7 chst3a pds5b dlx3b kdm6a plxnb2a.1 ankdd1b pkd1a iqgap1

Structure: cranial cartilage
Cartilage which is part of the cranium.
Identifier: ZFA:0001458
Synonyms: cranial cartilages
Parent terms: is a cartilage element; part of cranium
Child terms with annotated genes: pharyngeal arch cartilage (157); chondrocranium cartilage (82)
